Disease: Malignant neoplasm of other parts of bronchus or lung
Species: Homo sapiens
Database: DisGeNET, all sources
UMLS: C0153493
Class: Neoplastic Process

Score 0.1 to 0.3 (7):
- FGF9 (fibroblast growth factor 9)
- FOXM1 (forkhead box M1)
- HP (haptoglobin)
- KRAS (KRas proto-oncogene, GTPase)
- PTGS2 (prostaglandin-endoperoxide synthase 2)
- ROBO1 (roundabout guidance receptor 1)
- XPC (XPC complex subunit, DNA damage recognition and repair factor)
